Organism: Canis lupus familiaris
Source: Gene Ontology annotations
Aspect: molecular function
Evidence codes: IEA electronic annotation

Genes annotated directly (3):
- CLEC4G (C-type lectin domain family 4 member G): enables, IEA
- KHK (ketohexokinase): enables, IEA
- PFKM (phosphofructokinase, muscle): enables, IEA

GO term: fructose binding
Binding to the D- or L-enantiomer of fructose, the ketohexose arabino-hex-2-ulose.
Identifier: GO:0070061
Parent terms: is a monosaccharide binding
